DGKI (Homo sapiens): relations recorded in MSigDB transcription factor motif sets

DGKI has its expression controlled by ATF2; ESRRA; FOXD1; MEF2A; MYB; NFIL3; TCF3; TEF.